detection of chemical stimulus
Candida tropicalis MYA-3404, Gene Ontology annotations

The series of events in which a chemical stimulus is received by a cell and converted into a molecular signal.

Identifier: GO:0009593
Synonyms: chemoperception; detection of chemical substance
Parent terms: is a detection of stimulus; part of response to chemical
Child terms with annotated genes: detection of nutrient (1)
Aspect: biological process
Evidence codes: IEA electronic annotation

Genes annotated directly (1):
- GPR1 (Gpr1p): acts upstream of or within, IEA

Further genes annotated to more specific terms (1):
- SSY1 (Ssy1p)
